HGK/MAP4K4
Homo sapiens, PTMsigDB

Category: kinase substrate sites curated by PhosphoSitePlus

Substrates and sites (8):
- MSN (moesin): T558
- SMAD1 (SMAD family member 1): T322
- EZR (ezrin): T567
- NR3C1 (nuclear receptor subfamily 3 group C member 1): T562; T519
- HTT (huntingtin): S13; T3
- RDX (radixin): T564
- LATS1 (large tumor suppressor kinase 1): T1079
- MAP3K11 (mitogen-activated protein kinase kinase kinase 11): T738
